Organism: Homo sapiens
Source: miEAA, NPInter mature

microRNAs (3):
hsa-miR-181b-3p, hsa-miR-324-3p, hsa-miR-506-3p

microRNA set: ATF4P4
